Structure: caudal octaval nucleus
Species: Danio rerio
Database: Alliance of Genome Resources curated wild-type expression
Identifier: ZFA:0000322
Synonyms: caudal octaval nuclei
Parent terms: is a octaval nerve sensory nucleus
Aspect: zebrafish anatomy

Genes expressed here (3):
- kiss1ra (KISS1 receptor a): (Adult, immunohistochemistry) PMID:31471710
- mir34a (microRNA 34a): (Adult, RNA in situ) PMID:17711588
- septin8b (septin 8b): (Adult, RNA in situ) PMID:28414113
